# resistance to chemicals: increased (cerulenin)

Organism: Candida albicans SC5314
Source: Candida Genome Database phenotype annotations

Genes whose perturbation gives this phenotype (4):
- CAP1 (DNA-binding transcription factor): activation, aneuploid, classical genetics PMID:9922230
- CDR1 (ATP-binding cassette multidrug transporter): overexpression, heterozygous diploid, classical genetics, overexpression causes resistance to drugs including azoles, terbinafine, cerulenin, nigericin, and b PMID:15486081
- MDR1 (Mdr1p): overexpression, heterozygous diploid, classical genetics PMID:16569853
- MRR1 (Mrr1p): gain of function, homozygous diploid, classical genetics, increased resistance to cerulenin, brefeldin A and fluconazole, gain-of-function mutations K335N, Q3 PMID:18577180

Parent terms: is a resistance to chemicals: increased
